Phenotype: Arterial tortuosity
Species: Homo sapiens
Database: Human Phenotype Ontology gene annotations
Description: Abnormal tortuous (i.e., twisted) form of arteries.
Identifier: HP:0005116
Parent terms: is a Vascular tortuosity; is a Abnormal systemic arterial morphology
Child terms with annotated genes: Retinal arterial tortuosity (13); Tortuous cerebral arteries (6); Generalized arterial tortuosity (3); Carotid artery tortuosity (5); Vertebral artery tortuosity (3)

Genes with this phenotype in their diseases (10):
- EFEMP2 (EGF-like fibulin extracellular matrix protein 2): cutis laxa, autosomal recessive, type 1B (OMIM:614437, 4/4)
- EMILIN1 (elastin microfibril interfacer 1): arterial tortuosity-bone fragility syndrome (OMIM:620908, 3/3)
- IPO8 (importin 8): Loeys-Dietz syndrome (ORPHA:60030, very frequent); VISS syndrome (OMIM:619472, 2/2)
- NT5E (5'-nucleotidase ecto): Hereditary arterial and articular multiple calcification syndrome (ORPHA:289601, occasional)
- SMAD2 (SMAD family member 2): Loeys-Dietz syndrome (ORPHA:60030, very frequent); Loeys-Dietz syndrome 6 (OMIM:619656, 1/1)
- SMAD3 (SMAD family member 3): Loeys-Dietz syndrome (ORPHA:60030, very frequent); Aneurysm-osteoarthritis syndrome (ORPHA:284984, frequent); aneurysm-osteoarthritis syndrome (OMIM:613795, 11/26)
- TGFB2 (transforming growth factor beta 2): Loeys-Dietz syndrome (ORPHA:60030, very frequent); Loeys-Dietz syndrome 4 (OMIM:614816, 11/18)
- TGFB3 (transforming growth factor beta 3): Loeys-Dietz syndrome (ORPHA:60030, very frequent)
- TGFBR1 (transforming growth factor beta receptor 1): Loeys-Dietz syndrome (ORPHA:60030, very frequent); Loeys-Dietz syndrome 1 (OMIM:609192, 16/35)
- TGFBR2 (transforming growth factor beta receptor 2): Loeys-Dietz syndrome (ORPHA:60030, very frequent); Loeys-Dietz syndrome 2 (OMIM:610168, 15/15)

Genes in whose patients this phenotype was looked for and not seen (1):
- TGFBR1 : multiple self-healing squamous epithelioma (OMIM:132800, 0/18)

Further genes annotated to more specific terms (21):
- ALDH18A1 (aldehyde dehydrogenase 18 family member A1)
- MT-CO3 (mitochondrially encoded cytochrome c oxidase III)
- ESAM (endothelial cell adhesion molecule)
- MT-ND1 (mitochondrially encoded NADH dehydrogenase 1)
- MT-ND4L (mitochondrially encoded NADH 4L dehydrogenase)
- MT-ATP6 (mitochondrially encoded ATP synthase 6)
- COL5A1 (collagen type V alpha 1 chain)
- SLC2A10 (solute carrier family 2 member 10)
- KLHL20 (kelch like family member 20)
- MT-CYB (mitochondrially encoded cytochrome b)
- MT-ND5 (mitochondrially encoded NADH dehydrogenase 5)
- COL4A1 (collagen type IV alpha 1 chain)
- NEK1 (NIMA related kinase 1)
- SELENOI (selenoprotein I)
- PCGF2 (polycomb group ring finger 2)
- APP (amyloid beta precursor protein)
- MT-ND2 (mitochondrially encoded NADH dehydrogenase 2)
- RNU4-2 (RNA, U4 small nuclear 2)
- ATP7A (ATPase copper transporting alpha)
- MT-ND4 (mitochondrially encoded NADH dehydrogenase 4)
- MT-ND6 (mitochondrially encoded NADH dehydrogenase 6)
